microRNA set: TSHR
Species: Homo sapiens
Database: miEAA, miRTarBase mature

microRNAs (3):
hsa-miR-335-5p, hsa-miR-181a-5p, hsa-miR-1-3p
